Organism: Homo sapiens
Source: miEAA, GO Annotations indirect mature

microRNAs (20):
hsa-miR-122-5p hsa-miR-1304-3p hsa-miR-1307-3p hsa-miR-143-5p hsa-miR-181a-5p hsa-miR-4284 hsa-miR-4638-5p hsa-miR-4695-3p hsa-miR-4772-3p hsa-miR-5001-3p hsa-miR-5693 hsa-miR-5698 hsa-miR-6499-3p hsa-miR-6741-3p hsa-miR-6778-3p hsa-miR-6791-3p hsa-miR-6829-3p hsa-miR-6836-3p hsa-miR-6890-3p hsa-miR-92b-3p

microRNA set: nitrobenzene metabolic process (GO:0018916)
